# PMC7958140-13073 2021 859 MOESM15 ESM.xlsx-Two fold-Up Two Fold At 48 Hours

Organism: Homo sapiens
Source: Enrichr library Rummagene signatures
Set type: gene sets mined from supplementary tables of open-access papers
Resource: https://rummagene.com/

Labelled up (40):
CYP4F3, CARHSP1, IGFBP1, CCDC117, SLC23A1, PSG1, ACTN1, PSG6, ABHD4, PSG8, PSG4, CEACAM1, MYO5B, AKR1B10, MUC13, CEACAM7, CEACAM5, HYOU1, CRELD2, RAB37, ATP5F1B, TM4SF20, PSG9, PSG7, APOH,
VHL, SERPINI1, CEACAM6, SEPTIN9, CYB5B, PICALM, DLG2, CCDC9B, PSG3, FOXA1, AKR1B15, DNAJC12, CDKN1A, RTN2, UBB

Study: PMC7958140
